Disease: anxiety disorder
Species: Caenorhabditis elegans
Database: Alliance of Genome Resources disease annotations
Description: A cognitive disorder that involves an excessive, irrational dread of everyday situations.
Identifier: DOID:2030
Synonyms: anxiety; anxiety disorders; anxiety neuroses; anxiety state; neurotic anxiety state
Parent terms: is a cognitive disorder
Child terms with annotated genes: obsessive-compulsive disorder (3); neurocirculatory asthenia (6); generalized anxiety disorder (3); post-traumatic stress disorder (10); phobic disorder (3); panic disorder (5); acute stress disorder (14)
Evidence codes: IEA electronic annotation

Associated genes (36):
- cat-1 (Major facilitator superfamily (MFS) profile domain-containing protein): implicated via orthology, IEA based on slc18a2 (Dre)
- cyp-13A1 (Putative cytochrome P450 CYP13A1): implicated via orthology, IEA based on Cyp3a2 (Rno)
- cyp-13A10 (Putative cytochrome P450 CYP13A10): implicated via orthology, IEA based on Cyp3a2 (Rno)
- cyp-13A11 (Cytochrome P450): implicated via orthology, IEA based on Cyp3a2 (Rno)
- cyp-13A12 (Cytochrome P450): implicated via orthology, IEA based on Cyp3a2 (Rno)
- cyp-13A2 (Putative cytochrome P450 CYP13A2): implicated via orthology, IEA based on Cyp3a2 (Rno)
- cyp-13A3 (Putative cytochrome P450 CYP13A3): implicated via orthology, IEA based on Cyp3a2 (Rno)
- cyp-13A4 (Putative cytochrome P450 CYP13A4): implicated via orthology, IEA based on Cyp3a2 (Rno)
- cyp-13A5 (Putative cytochrome P450 CYP13A5): implicated via orthology, IEA based on Cyp3a2 (Rno)
- cyp-13A6 (Putative cytochrome P450 CYP13A6): implicated via orthology, IEA based on Cyp3a2 (Rno)
- cyp-13A7 (Putative cytochrome P450 CYP13A7): implicated via orthology, IEA based on Cyp3a2 (Rno)
- cyp-13A8 (Putative cytochrome P450 CYP13A8): implicated via orthology, IEA based on Cyp3a2 (Rno)
- cyp-13B1 (Putative cytochrome P450 cyp-13B1): implicated via orthology, IEA based on Cyp3a2 (Rno)
- cyp-13B2 (Cytochrome P450): implicated via orthology, IEA based on Cyp3a2 (Rno)
- D2023.4 (Thialysine N-epsilon-acetyltransferase): implicated via orthology, IEA based on SAT1 (Hsa)
- dop-2 (Dopamine receptor 2): implicated via orthology, IEA based on DRD2 (Hsa)
- dop-3 (Dopamine receptor 3): implicated via orthology, IEA based on DRD2 (Hsa)
- fntb-1 (Protein farnesyltransferase subunit beta): implicated via orthology, IEA based on FNTB (Hsa)
- hda-1 (Histone deacetylase 1): implicated via orthology, IEA based on Hdac2 (Rno)
- hda-3 (Histone deacetylase): implicated via orthology, IEA based on Hdac2 (Rno)
- jac-1 (Fibronectin type-III domain-containing protein;Juxtamembrane domain-associated catenin): implicated via orthology, IEA based on CTNND2 (Hsa)
- lad-2 (Ig-like domain-containing protein;Neuroglian): marker via orthology, IEA based on L1cam (Rno)
- lin-1 (ETS domain-containing protein): marker via orthology, IEA based on Elk1 (Rno)
- mod-5 (Transporter): implicated via orthology, IEA based on SLC6A4 (Hsa), Slc6a4 (Rno)
- npr-11 (Putative neuropeptide Y receptor 11): implicated via orthology, IEA based on Npy1r (Rno)
- npr-12 (G-protein coupled receptors family 1 profile domain-containing protein): implicated via orthology, IEA based on Npy1r (Rno)
- ntr-1 (G-protein coupled receptors family 1 profile domain-containing protein;Nematocin receptor 1): implicated via orthology, IEA based on Avpr1b (Rno)
- ntr-2 (Nematocin receptor 2): implicated via orthology, IEA based on Avpr1b (Rno)
- octr-1 (G-protein coupled receptors family 1 profile domain-containing protein): implicated via orthology, IEA based on Adra2a (Rno)
- pop-1 (Protein pop-1): implicated via orthology, IEA based on lef1 (Dre)
- ser-1 (G-protein coupled receptors family 1 profile domain-containing protein): implicated via orthology, IEA based on Htr2c (Rno)
- ser-2 (G-protein coupled receptors family 1 profile domain-containing protein;Tyramine receptor Ser-2): implicated via orthology, IEA based on HTR1A (Hsa), Htr1a (Mmu) | marker via orthology, IEA based on Htr1a (Rno)
- ser-4 (G-protein coupled receptors family 1 profile domain-containing protein): marker via orthology, IEA based on Htr1a (Rno) | implicated via orthology, IEA based on HTR1A (Hsa), Htr1a (Mmu), Htr1b (Rno)
- ser-7 (G-protein coupled receptors family 1 profile domain-containing protein): implicated via orthology, IEA based on Htr7 (Rno)
- tph-1 (Biopterin-dependent aromatic amino acid hydroxylase family profile domain-containing protein): implicated via orthology, IEA based on TPH2 (Hsa); IEA based on Tph2 (Rno)
- unc-25 (Glutamate decarboxylase;Glutamate decarboxylase 1): implicated via orthology, IEA based on GAD1 (Hsa) | marker via orthology, IEA based on Gad1 (Rno)

Further genes annotated to more specific terms (21):
amx-2, W08F4.3, gsa-1, unc-44, nmr-2, nlr-1, npr-28, ckr-2, ace-4, gpb-1, tbh-1, hsp-3, ace-1, hsp-4, npr-24, ace-3, dat-1, ced-9, dpy-22, let-60, pdi-3
